microRNA: mmu-miR-6904-3p
Species: Mus musculus
Database: DIANA-TarBase v9

Targets supported by HITS-CLIP (9):
- Brms1l (breast cancer metastasis-suppressor 1-like)
- Cnot6 (CCR4-NOT transcription complex, subunit 6)
- Ddx3y (DEAD box helicase 3, Y-linked)
- Kmt2a (lysine (K)-specific methyltransferase 2A)
- Ncoa3 (nuclear receptor coactivator 3)
- Nfatc2ip (nuclear factor of activated T cells, cytoplasmic, calcineurin dependent 2 interacting protein)
- Plec (plectin)
- Sart1 (squamous cell carcinoma antigen recognized by T cells 1)
- Trim32 (tripartite motif-containing 32)
